Organism: Caenorhabditis elegans
Source: Gene Ontology annotations
Aspect: molecular function
Evidence codes: IEA electronic annotation

Genes annotated directly (3):
- folt-1 (Folate transporter 1): enables, IEA
- folt-2 (Folate-like transporter 2): enables, IEA
- folt-3 (Folate-like transporter 3): enables, IEA

Further genes annotated to more specific terms (5):
- hpo-12 (Mitochondrial thiamine pyrophosphate carrier)
- lpr-2 (LiPocalin-Related protein)
- mrp-5 (Multidrug resistance-associated protein 5)
- rft-1 (Riboflavin transporter rft-1)
- rft-2 (Riboflavin transporter;Riboflavin transporter rft-2)

GO term: vitamin transmembrane transporter activity
Enables the transfer of a vitamin from one side of a membrane to the other.
Identifier: GO:0090482
Parent terms: is a transmembrane transporter activity
Child terms with annotated genes: thiamine transmembrane transporter activity (1); ABC-type vitamin B12 transporter activity (1); riboflavin transmembrane transporter activity (2); retinol transmembrane transporter activity (1)
